# mesoridazine

Organism: Homo sapiens
Source: DSigDB
Evidence: approved drug, PubChem bioassay activity

Targets (1):
- KCNH2 (potassium voltage-gated channel subfamily H member 2): IC50 0.31623 uM; IC50 0.32 uM; IC50 0.32359 uM
